Organism: Sus scrofa
Source: Gene Ontology annotations
Aspect: cellular component
Evidence codes: IBA biological aspect of ancestor; IEA electronic annotation

Genes annotated directly (1):
- ATF4: part of, IBA; IEA

GO term: ATF1-ATF4 transcription factor complex
Transcription factor complex consisting of ATF1 and ATF4 subunits that is capable of binding to cAMP response element (CRE) (consensus: 5'-GTGACGT[AC][AG]-3') of the GRP78 (HSPA5) promoter. Involved in the ER stress response pathway.
Identifier: GO:1990590
Parent terms: is a RNA polymerase II transcription regulator complex
